Organism: Xenopus laevis
Source: Gene Ontology annotations
Aspect: biological process
Evidence codes: ISS sequence or structural similarity

Genes annotated directly (1):
- slc15a4.L (solute carrier family 15 member 4 L homeolog): acts upstream of or within, ISS

GO term: positive regulation of nucleotide-binding oligomerization domain containing 1 signaling pathway
Any process that activates or increases the frequency, rate, or extent of the nucleotide-binding oligomerization domain containing 1 (NOD1) pathway.
Identifier: GO:0070430
Synonyms: positive regulation of NOD1 signaling pathway; positive regulation of nucleotide-binding oligomerization domain containing 1 signalling pathway
Parent terms: is a positive regulation of nucleotide-binding domain, leucine rich repeat containing receptor signaling pathway; is a regulation of nucleotide-binding oligomerization domain containing 1 signaling pathway
Regulates: positively regulates nucleotide-binding oligomerization domain containing 1 signaling pathway
